# Cmtm7

Organism: Mus musculus
Source: miEAA, miRTarBase mature

microRNAs (5):
- mmu-miR-128-3p
- mmu-miR-3057-3p
- mmu-miR-3971
- mmu-miR-500-3p
- mmu-miR-501-3p
